Sirt1 (sirtuin 1)
Mus musculus, TransmiR v3, ChIP-seq

Level 1: binding at a predicted promoter (26):
mmu-mir-101c, mmu-mir-106b, mmu-mir-1191a, mmu-mir-12181, mmu-mir-12185, mmu-mir-12192, mmu-mir-15a, mmu-mir-16-1, mmu-mir-1933, mmu-mir-1934, mmu-mir-1970b, mmu-mir-25, mmu-mir-3098, mmu-mir-340, mmu-mir-497b, mmu-mir-5101, mmu-mir-5106, mmu-mir-5135, mmu-mir-6236, mmu-mir-6345, mmu-mir-688, mmu-mir-6902, mmu-mir-6930, mmu-mir-697, mmu-mir-6996,
mmu-mir-93

Level 2: binding at a promoter supported by high-throughput data (63):
- mmu-mir-339
- mmu-mir-7675
- mmu-mir-7075
- mmu-mir-5134
- mmu-mir-7068
- mmu-mir-7003
- mmu-mir-6994
- mmu-mir-6960
- mmu-mir-7054
- mmu-mir-3073a
- mmu-mir-5616
- mmu-let-7d
- mmu-mir-7674
- mmu-mir-16-2
- mmu-mir-7119
- mmu-mir-1291
- mmu-mir-7648
- mmu-mir-30d
- mmu-mir-3062
- mmu-mir-6993
- mmu-mir-3620
- mmu-mir-128-1
- mmu-mir-3535
- mmu-mir-1892
- mmu-mir-6928
- mmu-mir-343
- mmu-mir-6916
- mmu-mir-5133
- mmu-mir-3473e
- mmu-mir-7661
- mmu-mir-8094
- mmu-mir-6965
- mmu-mir-7033
- mmu-mir-15b
- mmu-mir-6951
- mmu-mir-7089
- mmu-mir-5622
- mmu-mir-6954
- mmu-mir-6967-2
- mmu-mir-1306
- mmu-mir-6374
- mmu-let-7f-1
- mmu-mir-3103
- mmu-mir-719
- mmu-mir-103-2
- mmu-mir-7061
- mmu-mir-3112
- mmu-mir-3618
- mmu-let-7a-1
- mmu-mir-1950
- mmu-mir-693
- mmu-mir-6975
- mmu-mir-7049
- mmu-mir-491
- mmu-mir-709
- mmu-mir-1951
- mmu-mir-7017
- mmu-mir-6967-1
- mmu-mir-704
- mmu-mir-7081
- mmu-mir-3572
- mmu-mir-3084-1
- mmu-mir-7084
